# A375 SKIN CJ2

Organism: Homo sapiens
Source: Enrichr library DepMap CRISPR GeneDependency CellLines 2023
Set type: genes whose CRISPR knockout reduces the fitness of a cancer cell line
Resource: https://depmap.org/

Genes (643):
AARS2, AASDHPPT, ABHD11, ACACA, ACAD9, ACD, ACSL3, ADAT2, ADAT3, AHCYL1, AJM1, AKIRIN1, ALDOC, AMY2A, ANAPC7, ANKRD11, ANKRD49, ANKRD52, ANKRD65, AP2A1, AP2B1, AP3B1, AP3S1, AQP12B, AQP7,
ARF1, ARL8B, ARPP19, ASH2L, ATAD3B, ATAD5, ATG9A, ATIC, ATP23, ATP5ME, ATP5MG, ATP5MGL, ATP5PF, ATP5PO, ATXN10, AURKAIP1, BAP1, BAZ1B, BCDIN3D, BCS1L, BLTP2, BOLA3, BRAF, BRAT1, BRCA2,
BRD2, BRI3, C11orf68, C17orf58, C18ORF21, C1D, C1QBP, C9orf78, CACNB3, CAD, CAND1, CARS2, CCDC106, CCDC137, CCDC144A, CCDC43, CCDC6, CCDC85B, CCNF, CCNT1, CCP110, CD2BP2, CDCA2, CDH2, CDIN1,
CDK6, CDKN2AIP, CDS2, CEND1, CENPP, CEP131, CEP135, CEP55, CEP97, CERS2, CHCHD3, CHD1, CHP1, CHTF8, CIAO2A, CIP2A, CIRSR, CIT, CMC1, CMIP, CMTR2, CNOT9, COA3, COA5, COA6,
COA7, COASY, COG5, COG7, COX10, COX11, COX14, COX16, COX19, COX4I1, COX5B, COX6B1, COX6C, COX8A, COXFA4, CPOX, CS, CSNK2A1, CTC1, CTDNEP1, CUL2, CWC25, CXXC1, CYB5R4, CYC1,
DARS2, DAXX, DCPS, DDX1, DDX28, DDX31, DHODH, DHX30, DHX35, DIAPH3, DICER1, DIDO1, DLD, DLST, DMAC2, DNAAF5, DNAJA1, DNAJB6, DNAJC2, DNLZ, DOLK, DPH1, DPH2, DPH6, DPY30,
DROSHA, DSCC1, DSTN, EARS2, EEFSEC, EFR3A, EGLN1, ELAVL1, ELOF1, ENO1, ERAL1, ESCO2, EXO1, FAAP24, FAM50A, FANCM, FARS2, FASTKD4, FASTKD5, FBXO42, FCHO2, FDX1, FKBPL, FLCN, FLII,
FOSL1, FOXO3B, FOXRED1, FPGS, FRAT2, FRG1, FRG2C, FUBP1, FZR1, G6PD, GADD45GIP1, GALP, GART, GATAD2A, GATB, GATC, GCN1, GCSH, GDF1, GEN1, GET1, GET4, GFM1, GFM2, GLMN,
GLRX3, GLRX5, GLS, GMNN, GOLGA6D, GOLGA8M, GOLGA8R, GPI, GRSF1, GTPBP10, GTPBP8, GUCA2A, H2AC7, H2BC3, H3-3B, H3-4, H3C11, H4C9, HCCS, HCFC1R1, HEATR3, HEMK2, HEXIM1, HIF1AN, HIGD2A,
HIKESHI, HMBS, HNRNPA1, HNRNPA1L2, HNRNPA2B1, HNRNPF, HNRNPR, HSD17B10, HSD17B12, HSF1, HSP90AA1, HSP90AB1, HSPA14, IBA57, ICE2, IDH3A, IER3IP1, IFITM2, IFNA17, IFNA21, IMMT, IMPDH2, INPP5K, INTS14, INTS15,
IPMK, IPPK, IREB2, ISCA1, IST1, ISYNA1, ITCH, ITPA, ITPK1, JMJD6, KAT7, KATNB1, KDM8, KGD4, KHSRP, KIF14, KLF16, KNTC1, KPNA2, KRTAP4-8, KRTAP5-3, LARP7, LARS2, LCE1B, LCMT1,
LDB1, LEMD2, LENG8, LGALS9, LIAS, LIG1, LIPT1, LLPH, LRRC37A2, LSM12, LYSET, MAP2K1, MAPK1, MBTD1, MBTPS2, MCAT, MCMBP, MDH2, MDM2, MDM4, MEAF6, MECR, MED7, MEN1, METTL1,
METTL17, METTL23, MIOS, MIPEP, MIX23, MOGS, MRE11, MRM2, MRM3, MRPL11, MRPL13, MRPL15, MRPL16, MRPL17, MRPL18, MRPL19, MRPL2, MRPL20, MRPL22, MRPL23, MRPL24, MRPL28, MRPL3, MRPL30, MRPL40,
MRPL44, MRPL46, MRPL47, MRPL48, MRPL50, MRPL51, MRPL54, MRPL58, MRPL9, MRPS15, MRPS17, MRPS18B, MRPS18C, MRPS2, MRPS25, MRPS26, MRPS27, MRPS28, MRPS31, MRPS33, MRPS35, MRPS6, MRPS7, MRPS9, MTCH2,
MTERF3, MTERF4, MTFMT, MTG1, MTHFD1, MTIF2, MTIF3, MTRF1L, MUS81, MXRA7, NAA35, NACA2, NARS2, NCOA4, NDUFA1, NDUFA10, NDUFA13, NDUFA2, NDUFA3, NDUFA8, NDUFA9, NDUFAF3, NDUFAF4, NDUFAF5, NDUFAF6,
NDUFAF7, NDUFB11, NDUFB2, NDUFB4, NDUFB5, NDUFB6, NDUFB8, NDUFC1, NDUFS1, NDUFS2, NDUFS7, NDUFV1, NDUFV2, NEDD4L, NFU1, NGRN, NHEJ1, NME2, NMNAT1, NOA1, NONO, NR2C2AP, NSMCE1, NSMCE2, NSUN4,
NUBPL, NUDCD1, NUDT16L1, NUP188, NUP35, NUTM2A, NXT1, OR1D5, OR2M7, OR2T2, ORC3, OST4, OTUB1, OXSM, PARL, PARN, PARS2, PDCD6, PDCD6IP, PEA15, PET117, PFAS, PFDN4, PGM3, PHF12,
PINX1, PITRM1, PMM2, PMVK, PNISR, PNKP, POLE3, POLE4, POLG, POLG2, POLQ, POLR1G, POM121, POTEH, PPA2, PPCS, PPIH, PPM1G, PPME1, PPP1CC, PPP2R2A, PPP6C, PRAMEF18, PRKRIP1, PRORP,
PSME3, PSMG1, PSTK, PTBP1, PTCD1, PTGES3, PTMS, PTTG1, PUS3, PYM1, QRSL1, RAB10, RAB18, RAB3GAP1, RAB3GAP2, RAB7A, RABIF, RAD51B, RANBP1, RARS2, RB1CC1, RBBP7, RBFA, RBIS, RBM10,
RBM18, RBSN, RCC1L, REV3L, RFWD3, RHOA, RMI2, RMND1, RNASEH2A, RNASEH2C, RND1, RNF168, RNH1, RPIA, RPP25L, RPUSD3, RPUSD4, RRAGA, RRAGC, RRP36, RSRC2, RTN4IP1, RTRAF, RTTN, SCNM1,
SCO1, SCO2, SCYL1, SDHA, SDHAF2, SDHB, SEPHS2, SEPSECS, SERF2, SETD5, SETDB1, SFTA2, SIGLEC11, SINHCAF, SKIC2, SLC16A1, SLC25A1, SLC25A26, SLC25A38, SLC30A9, SLC39A10, SLC4A5, SLC4A7, SLC6A8, SLC7A1,
SLX9, SNRNP48, SOX9, SP1, SPATA31A7, SPEN, SPNS1, SREBF1, SRM, SSBP1, STEEP1, STIP1, STN1, SUCLA2, SURF4, SUZ12, SYNCRIP, TAF13, TAFAZZIN, TBC1D20, TDP2, TEAD1, TEAD3, TEAD4, TEDC1,
TEDC2, TEFM, TEN1, TFB1M, THAP5, THOC6, THRAP3, TIAL1, TIMM17A, TIMM8A, TIPRL, TLCD1, TMCO6, TMEM11, TMEM127, TMEM167A, TMEM242, TMEM41B, TNNT2, TOMM70, TOX4, TP53BP2, TPRKB, TRIP13, TRIR,
TRIT1, TRMT10C, TRMT6, TRMT61A, TROAP, TRUB2, TSC2, TSLIG3B, TUBB4B, TUBD1, TUBE1, TUFM, TWNK, TXN2, TXNRD1, UBA6, UBB, UBE2V1, UBE2Z, UBE3D, UBIAD1, UBR5, UFC1, UFL1, UMPS,
UNC50, UQCC1, UQCC2, UQCC3, UQCR10, UQCRB, UQCRQ, USP1, USP24, UTP14A, VEZT, VPS16, VPS36, VPS45, VPS52, VPS53, VPS54, WARS2, WDR4, WDR48, WDR73, WDR81, WDR91, WWTR1, XPO4,
XRCC2, XRCC4, YBEY, YEATS2, YME1L1, YTHDF2, ZFC3H1, ZFP36L1, ZFP36L2, ZFX, ZNF468, ZNF511, ZNF593, ZNF91, ZNF98, ZNHIT1, ZRANB2, ZWILCH
